Organism: Homo sapiens
Source: GenCC gene-disease validity submissions

Genes (1):
- EXOC7 (exocyst complex component 7): moderate (autosomal recessive, ClinGen) PMID:32103185; strong (autosomal recessive, Labcorp Genetics (formerly Invitae)) PMID:4057982 PMID:32103185; strong (autosomal recessive, PanelApp Australia) PMID:32103185

Disease: neurodevelopmental disorder with seizures and brain atrophy
Identifier: MONDO:0033658
